Organism: Homo sapiens
Source: miEAA, miRTarBase mature

microRNAs (1):
hsa-miR-182-5p

microRNA set: SMARCD3
